Organism: Homo sapiens
Source: Harmonizome dataset Pathway Commons Protein-Protein Interactions
Set type: interacting protein
Association: protein-protein associations from low-throughput or high-throughput protein-protein interaction data
Measurement: association by data aggregation

Genes (3):
- HNF4A (hepatocyte nuclear factor 4 alpha)
- CAV1 (caveolin 1)
- LBP (lipopolysaccharide binding protein)

Set: BST1
bone marrow stromal cell antigen 1. Bone marrow stromal cell antigen-1 is a stromal cell line-derived glycosylphosphatidylinositol-anchored molecule that facilitates pre-B-cell growth. The deduced amino acid sequence exhibits 33% similarity with CD38. BST1 expression is enhanced in bone marrow stromal cell lines derived from patients with rheumatoid arthritis. The polyclonal B-cell abnormalities in rheumatoid arthritis may be, at least in part, attributed to BST1 overexpression in the stromal cell population. [provided by RefSeq, Jul 2008] (NCBI Entrez Gene Database, 683)
Link: http://www.ncbi.nlm.nih.gov/gene/683
